LS411N_LARGE_INTESTINE
Homo sapiens, Harmonizome dataset CCLE Cell Line Proteomics

Colon Adenocarcinoma cell line (Cancer Cell Line Encyclopedia)

Link: https://depmap.org/portal/cell_line/LS411N_LARGE_INTESTINE
Set type: cell line
Association: gene-cell line associations by differential expression of genes across cell lines
Measurement: protein expression by mass spectrometry

Genes (319):
PRKCB, LUM, AKIRIN2, FAM241B, ZC3H12C, EMB, PRDM10, CIC, ILRUN, PRICKLE4, LPIN1, LAMA2, PANK2, PSMB4, EIF2B4, DDA1, LARP4, CENPQ, AKT3, SLC20A1, TOM1, SIRT7, DNMT3B, CCDC120, TMEM160,
SENP5, STK4, COPZ2, RAPGEF1, CLPX, TMEM259, C6orf89, MRPS18C, PHF20, STT3A, FBXW11, ATP2A3, DERL2, TRMT10A, CGN, TRIM41, PIGN, TOMM7, CHURC1, FAT3, EIF1AX, EHMT2, RRP1B, PITRM1, XPR1,
RNH1, PDE8A, APOC3, VILL, COL1A2, SUPT6H, SORD, MCM6, UBE2T, ARAP3, CRACR2A, PXK, USP33, MCCC2, FAM219A, NIFK, EEF2K, COL6A3, ROR2, BRIX1, PRPSAP1, WWC1, RBM15B, PYROXD2, FUBP3,
FHIP1B, S100A2, STT3B, LYSMD2, ERAL1, CASP1, NUS1P3, CEP250, KIF3A, GATD1, CD36, FNBP1L, CNN2, IRF2BP2, RAVER1, NSMCE4A, USP30, RHBDD1, LASP1, MBIP, LRRC40, TNFRSF12A, ATP6V1F, PDCD6, CSN2,
NFATC2IP, GNAI1, MAFF, SLC25A52, ATP5PO, CSNK1G1, L3MBTL3, MEIS1, UGCG, PPP2R3C, PTPN14, CAV1, ARL6, ACTB, TIPIN, BABAM2, CORO1B, CYP4F12, LTBR, SEC31A, FBLN1, IPO5, CHTF8, SLC6A2, UBE3A,
PCTP, DNAH5, TCF7L2, ABHD5, AGAP1, HLA-C, RBM23, HNRNPDL, HACD2, NCBP2, MMS22L, PARD6B, CENATAC, NOL4L, CRNKL1, DPP7, AS3MT, CDH11, ACACA, SLC25A29, SLC27A4, DDX41, PGK2, ANKH, NCR3LG1,
DDB2, MSL2, MPDZ, ADCY6, MUC5B, SCN11A, ANAPC4, PDIA5, AP1G1, PSMA7, DTYMK, WDR43, PI4KA, SMARCA2, ALKBH3, TSPAN31, RNF139, KCTD21, TPT1, GAS7, GPS2, MTDH, ATG4C, ATP5PF, SACS,
TSC22D2, GLMP, WDHD1, HLA-A, RAVER2, ZDHHC3, NAGLU, MTHFD1L, GNPNAT1, WDR55, ZMAT2, HAUS7, BLOC1S1, TUBB2A, HCRT, PAPSS1, NDUFAF5, SPINT1, FBXO42, SNRNP70, APP, MTRF1, TACO1, WDR76, CRIM1,
TMED3, TOP3B, SLC2A3, PRSS8, MRPS25, NACC2, LSM12, MYO19, SH3RF1, CFAP418, SETD1A, SGCD, LRRC8E, SRP72, CTDSP1, CTR9, CRYM, MBD2, CYFIP1, OSBPL8, FKRP, GPR108, STAMBPL1, GATB, KDF1,
BANP, MAP4K5, PPP1R12B, PEX6, DCTN4, BCS1L, TARDBP, NEK9, TAX1BP1, SNAP25, TCEAL5, PDCD7, TMEM127, AP5B1, DNAJA2, COL2A1, MAP4K4, RPRD1A, TBC1D22A, METTL5, ZNF638, SH3BP5L, TMLHE, TEPSIN, PSMD11,
PLXNA3, PARN, GORASP2, ZKSCAN8, SDF2, IL18, DNAJC3, EIF3G, VASP, TLE1, FCHSD2, AP4B1, FAM89A, MSMO1, WASHC5, CFAP298, POGLUT2, RSBN1L, CLDN7, DPH7, TRIP6, STK16, MRPS28, CUL7, PTBP1,
SRSF11, ALG1, SRSF5, PUS1, GBA1LP, HLA-DMB, RNF114, ROR1, OPA1, KDM1B, FKBP8, DOCK10, PTBP2, CCNC, PTK2, SBDS, PCBP3, ZNF608, CLN3, UNC93B1, SCRN3, PDLIM3, TEFM, SNU13, DLG1,
CHTOP, PXMP4, EXOC5, NGDN, PLEC, DLG2, BZW2, ATP5F1B, NPC1, SLC52A2, ATP7A, TSPAN14, POC5, MRM3, EXOSC5, NCOA6, H1-4, PARP10, AK5
